Disease: C9orf72 frontotemporal dementia and/or amyotrophic lateral sclerosis
Species: Homo sapiens
Database: Alliance of Genome Resources disease annotations
Description: An amyotrophic lateral sclerosis that has material basis in mutation in the C9ORF72 gene on chromosome 9. It is characterized by adult onset of either frontotemporal dementia and/or amyotrophic lateral sclerosis.
Identifier: DOID:0060213
Synonyms: C9orf72-FTD/ALS; frontotemporal dementia and/or amyotrophic lateral sclerosis 1; FTDALS1
Parent terms: is a Frontotemporal Dementia and/or Amyotrophic Lateral Sclerosis
Evidence codes: IAGP association of genotype and phenotype

Associated genes (1):
- C9orf72 (C9orf72-SMCR8 complex subunit): implicated, IAGP
